MDBK_cell
Homo sapiens, Enrichr library Jensen TISSUES

Set type: genes or proteins expressed in a tissue or cell type
Resource: http://tissues.jensenlab.org/

Genes (9):
ORC3 CAPRIN2 PGBD1 ORC1 PADI3 IFNA7 GBP3 IFNA8 NAIF1
